Organism: Candida albicans SC5314
Source: Gene Ontology annotations
Aspect: molecular function
Evidence codes: IBA biological aspect of ancestor

Genes annotated directly: enables, IBA (4):
CAALFM_C500230CA CAALFM_CR05010WA CAALFM_CR04560CA EXO1

GO term: 5'-flap endonuclease activity
Catalysis of the cleavage of a 5' flap structure in DNA, but not other DNA structures; processes the 5' ends of Okazaki fragments in lagging strand DNA synthesis.
Identifier: GO:0017108
Synonyms: 5' flap endonuclease activity
Parent terms: is a DNA endonuclease activity, producing 5'-phosphomonoesters; is a flap endonuclease activity
